Disease: Craniosynostosis and Dental Anomalies
Species: Rattus norvegicus
Database: Rat Genome Database disease ontology annotations
Identifier: DOID:9001911
Synonyms: craniosynostosis-dental anomalies; CRSDA; IL11RA-RELATED CONDITION; Kreiborg-Pakistani syndrome
Parent terms: is a craniosynostosis; is a Tooth Abnormalities
Evidence codes: ISO sequence orthology

Genes annotated directly (1):
- Il11ra1 (interleukin 11 receptor subunit alpha 1): ISO from OMIM; ISO from ClinVar PMID:21741611
